Organism: Homo sapiens
Source: Gene Ontology annotations
Aspect: biological process
Evidence codes: IDA direct assay

Genes annotated directly (4):
- PEX16 (peroxisomal biogenesis factor 16): involved in, IDA (has input UniProtKB:Q9JJK4) PMID:19114594
- PEX26 (peroxisomal biogenesis factor 26): involved in, IDA PMID:12717447
- RAB7A (RAB7A, member RAS oncogene family): involved in, IDA PMID:24344282
- SNX3 (sorting nexin 3): involved in, IDA PMID:24344282

GO term: protein to membrane docking
The initial attachment of a protein to a target membrane, mediated by a proteins protruding from the target membrane. Docking requires only that the proteins come close enough to interact and adhere.
Identifier: GO:0022615
Synonyms: protein-membrane docking
Parent terms: is a membrane docking
